# PMC7230378 F5

Organism: Homo sapiens
Source: Enrichr library PFOCR Pathways 2023
Set type: genes read from a pathway figure of a published paper
Resource: https://pfocr.wikipathways.org/

Genes (30):
AKT2, APAF1, BCL2, BCL2L11, CASP2, CASP7, CASP8, CASP9, CTSS, CYCS, DAB2IP, EIF2AK3, ERN1, FAS, IRAK4, ITPR2, MAK, MAP3K14, MAPK1, MAPK10, MAPK8, NRAS, PDPK1, PIK3CA, PPP3R1,
PRKACB, RIPK1, TNFSF10, TP53, XIAP

Study: PMC7230378
